# floral meristem growth

Organism: Arabidopsis thaliana
Source: Gene Ontology annotations
Aspect: biological process
Evidence codes: IMP mutant phenotype

The increase in size or mass of a floral meristem, a population of undifferentiated cells in a plant that gives rise to a flower.

Genes annotated directly (1):
- PUCHI (Integrase-type DNA-binding superfamily protein): acts upstream of or within, IMP PMID:19482972

Identifier: GO:0010451
Parent terms: is a developmental process involved in reproduction; is a meristem growth; part of flower development
